Phenotype: abnormal multiciliated cell
Species: Xenopus tropicalis
Database: Xenbase phenotype annotations
Description: Abnormality of multiciliated cell.
Identifier: XPO:0100976
Synonyms: abnormality of multiciliated cell

Genes whose perturbation gives this phenotype (6):
- cfap45 (cilia and flagella associated protein 45): morpholino injection PMID:37172641
- dyrk1a (dual specificity tyrosine-(Y)-phosphorylation regulated kinase 1A): CRISPR PMID:32467234; morpholino injection PMID:32467234
- nup188 (nucleoporin 188kDa): morpholino injection PMID:33065118
- nup205 (nucleoporin 205kDa): morpholino injection PMID:33065118
- nup93 (nucleoporin 93kDa): morpholino injection PMID:33065118
- traf7 (TNF receptor associated factor 7): CRISPR PMID:37043537; morpholino injection PMID:37043537
